unchar_6 iModulon
Synechococcus elongatus PCC 7942, iModulonDB, dataset elprecise300

Category: uncharacterized
Method: independent component analysis of an RNA expression compendium
Expression variance explained: 0.81%

Member genes:
- HTX97_RS00010
- HTX97_RS00005
- Synpcc7942_0014
- Synpcc7942_0032
- Synpcc7942_0033
- Synpcc7942_0050
- Synpcc7942_0051
- Synpcc7942_0052
- Synpcc7942_0053
- Synpcc7942_0054
- Synpcc7942_0055
- Synpcc7942_0056
- Synpcc7942_0062
- Synpcc7942_0117
- Synpcc7942_0122
- Synpcc7942_0180
- Synpcc7942_0181
- Synpcc7942_0193
- Synpcc7942_0274
- Synpcc7942_0275
- Synpcc7942_0342
- Synpcc7942_0382
- Synpcc7942_0409
- Synpcc7942_0410
- Synpcc7942_0437
- Synpcc7942_0438
- Synpcc7942_0457
- Synpcc7942_0490
- Synpcc7942_0532
- Synpcc7942_0629
- Synpcc7942_0648
- Synpcc7942_0668
- Synpcc7942_0680
- Synpcc7942_0719
- Synpcc7942_0722
- Synpcc7942_0757
- Synpcc7942_0758
- Synpcc7942_0759
- Synpcc7942_0760
- Synpcc7942_0761
- Synpcc7942_0762
- Synpcc7942_0798
- Synpcc7942_0834
- Synpcc7942_0855
- Synpcc7942_0870
- Synpcc7942_0871
- Synpcc7942_0873
- Synpcc7942_0891
- Synpcc7942_0902
- Synpcc7942_0905
- Synpcc7942_0906
- Synpcc7942_1064
- Synpcc7942_1075
- Synpcc7942_1117
- Synpcc7942_1131
- Synpcc7942_1133
- Synpcc7942_1158
- Synpcc7942_1161
- Synpcc7942_1164
- Synpcc7942_1209
- Synpcc7942_1210
- Synpcc7942_1211
- Synpcc7942_1249
- Synpcc7942_1287
- Synpcc7942_1298
- Synpcc7942_1355
- Synpcc7942_1356
- Synpcc7942_1382
- Synpcc7942_1398
- Synpcc7942_1408
- Synpcc7942_1468
- Synpcc7942_1470
- Synpcc7942_1471
- Synpcc7942_1472
- Synpcc7942_1473
- Synpcc7942_1488
- Synpcc7942_1490
- Synpcc7942_1491
- Synpcc7942_1540
- Synpcc7942_1541
- Synpcc7942_1547
- Synpcc7942_1557
- Synpcc7942_1563
- Synpcc7942_1628
- Synpcc7942_1655
- Synpcc7942_1686
- Synpcc7942_1811
- Synpcc7942_1852
- Synpcc7942_1854
- Synpcc7942_1871
- Synpcc7942_1872
- Synpcc7942_1873
- Synpcc7942_1891
- Synpcc7942_1901
- Synpcc7942_1903
- Synpcc7942_1904
- Synpcc7942_1957
- Synpcc7942_2038
- Synpcc7942_2065
- Synpcc7942_2097
- Synpcc7942_2138
- Synpcc7942_2139
- Synpcc7942_2151
- Synpcc7942_2161
- Synpcc7942_2182
- Synpcc7942_2307
- Synpcc7942_2327
- Synpcc7942_2387
- Synpcc7942_2388
- Synpcc7942_2392
- Synpcc7942_2419
- Synpcc7942_2459
- Synpcc7942_2460
- Synpcc7942_2480
- Synpcc7942_2604
- Synpcc7942_B2662
- Synpcc7942_B2616
- Synpcc7942_B2655
- Synpcc7942_B2656
- Synpcc7942_B2658
